GPAT2 (Homo sapiens): relations recorded in curated interaction databases

GPAT2 interacts with AKAP1 (BioGRID) [PMID 33961781]; ASB14 (BioGRID) [PMID 33961781]; BAG5 (BioGRID) [PMID 33961781]; CIAO2A (BioGRID) [PMID 33961781]; CIB2 (BioGRID) [PMID 33961781]; CIB3 (BioGRID) [PMID 33961781]; D2HGDH (BioGRID) [PMID 33961781]; DHFR (BioGRID) [PMID 33961781]; DNAH12 (BioGRID) [PMID 33961781]; EEF1AKMT3 (BioGRID) [PMID 33961781]; F12 (BioGRID) [PMID 33961781]; GPR182 (BioGRID) [PMID 33961781]; HSP90AB3P (BioGRID) [PMID 33961781]; KLHL34 (BioGRID) [PMID 33961781]; LDLRAD1 (BioGRID) [PMID 33961781]; MEI1 (BioGRID) [PMID 33961781]; MGRN1 (BioGRID) [PMID 33961781]; NME3 (BioGRID) [PMID 33961781]; NPAS1 (BioGRID) [PMID 33961781]; NT5C (BioGRID) [PMID 33961781]; NT5DC1 (BioGRID) [PMID 33961781]; PLBD1 (BioGRID) [PMID 33961781]; PLEKHG7 (BioGRID) [PMID 33961781]; PON2 (BioGRID) [PMID 33961781]; PPTC7 (BioGRID) [PMID 33961781].
GPAT2 interacts with PUS7 (BioGRID) [PMID 33961781]; REC8 (BioGRID) [PMID 33961781]; SULT1C4 (BioGRID) [PMID 33961781]; TLCD3A (BioGRID) [PMID 33961781]; TMPRSS5 (BioGRID) [PMID 33961781]; TRAK2 (BioGRID) [PMID 33961781]; TRPV5 (BioGRID) [PMID 33961781]; TUSC2 (BioGRID) [PMID 33961781]; UBXN6 (BioGRID) [PMID 33961781]; UPP1 (BioGRID) [PMID 33961781].